Organism: Drosophila melanogaster
Source: FlyEnrichr library GO Molecular Function 2018
Set type: genes annotated to a Gene Ontology molecular function

Genes (9):
t-Grip91 Grip91 Grip84 Grip75 Grip71 t-Grip84 Brca2 Grip163 Grip128

Gene list: gamma-tubulin binding (GO:0043015)
